Gene list: olfm4
Organism: Homo sapiens
Source: Harmonizome dataset GeneRIF Biological Term Annotations
Set type: biological term
Association: gene-biological term associations from literature-supported statements describing functions of genes
Measurement: association by literature curation
olfactomedin 4. This gene was originally cloned from human myeloblasts and found to be selectively expressed in inflammed colonic epithelium. This gene encodes a member of the olfactomedin family. The encoded protein is an antiapoptotic factor that promotes tumor growth and is an extracellular matrix glycoprotein that facilitates cell adhesion. [provided by RefSeq, Mar 2011] (NCBI Entrez Gene Database, 10562)

Genes (7):
- MIR486-1 (microRNA 486-1)
- TM4SF4 (transmembrane 4 L six family member 4)
- ESR1 (estrogen receptor 1)
- OLFM4 (olfactomedin 4)
- TNF (tumor necrosis factor)
- S100B (S100 calcium binding protein B)
- EGF (epidermal growth factor)
